NEUROTRANSMITTER RECEPTOR COMPLEX
Homo sapiens, Enrichr library COMPARTMENTS Curated 2025

Set type: proteins located in a subcellular compartment
Resource: https://compartments.jensenlab.org/Search

Genes (38):
SHISA6 CACNG2 ABHD6 GRIN2A PTK2B HTR3A LLGL1 GRIA1 HTR3C VWC2 GRIA2 CACNG3 SHISA8 GRIN3A CACNG5 GRIK4 CNIH2 GPRIN1 GRIA4 HTR3B VWC2L GRID2 CNIH3 GRIN2C HTR3D
OLFM2 GRIN2B GRIK3 HTR3E GRIK1 GRIA3 GRIN2D GRIN3B GRIK5 CACNG8 CACNG4 CACNG7 SHISA9
